Cell type: Naive T(Th0) cell, Peripheral blood, Hepatocellular Cancer
Species: Homo sapiens
Database: CellMarker 2.0
Cell Ontology: CL:0000898
Papers: The identification and functional analysis of CD8+PD-1+CD161+ T cells in hepatocellular carcinoma. NPJ precision oncology 2020 (PMID 33145436)
Tissue: Peripheral blood
Condition: Hepatocellular Cancer

Marker genes (2):
- CD45RA: experiment (PMID 33145436)
- CCR7 (C-C motif chemokine receptor 7): experiment (PMID 33145436)
